double-strand break repair via single-strand annealing
Candida parapsilosis CDC317, Gene Ontology annotations

Repair of a DSB made between two repeated sequences oriented in the same direction occurs primarily by the single strand annealing pathway. The ends of the break are processed by a 5' to 3' exonuclease, exposing complementary single-strand regions of the direct repeats that can anneal, resulting in a deletion of the unique DNA between the direct repeats.

Identifier: GO:0045002
Parent terms: is a double-strand break repair
Aspect: biological process
Evidence codes: IEA electronic annotation

Genes annotated directly (2):
- RAD10 (Rad10p): acts upstream of or within, IEA
- RAD1 (ssDNA endodeoxyribonuclease): acts upstream of or within, IEA
